# HP_SUBRETINAL_DEPOSITS

Organism: Homo sapiens
Source: MSigDB 2026.2.Hs, Human Phenotype Ontology

Subretinal deposits. Deposits accumulating between the outer retina and the retinal pigment epithelium. []

Members (7):
- C1QTNF5 (C1q and TNF related 5)
- CDH3 (cadherin 3)
- CSPP1 (centrosome and spindle pole associated protein 1)
- CYP4V2 (cytochrome P450 family 4 subfamily V member 2)
- KIAA0586 (KIAA0586)
- RDH8 (retinol dehydrogenase 8)
- TIMP3 (TIMP metallopeptidase inhibitor 3)

Exact source: HP:0031528
